Organism: Homo sapiens
Source: miEAA, miRBase Cluster precursor

microRNAs (2):
- hsa-mir-331
- hsa-mir-3685

microRNA set: chr12 95308420 95309984
